Kinase: RAF1 (Raf-1 proto-oncogene, serine/threonine kinase)
Organism: Homo sapiens
Source: KEA3, prePPI library
Content: binding partners predicted by PrePPI

Interacting proteins (1028):
AAK1, AARSD1, ABI1, ABL1, ABL2, ACAP2, ACOX1, ACVR1, ACVR1B, ACVR1C, ACVR2A, ACVR2B, ACVRL1, ADCK2, ADCY6, AGAP1, AGAP3, AGTR1, AKAP13, AKT1, AKT2, AKT3, AKTIP, ALK, ALS2,
ANKFY1, ANKK1, ANKLE2, ANKRD10, ANKRD28, ANP32B, APC, APOA1, APP, AR, ARAF, ARF6, ARFGEF1, ARFIP2, ARHGAP29, ARHGAP4, ARHGAP5, ARHGDIA, ARHGEF1, ARHGEF10, ARHGEF10L, ARHGEF11, ARHGEF12, ARHGEF18, ARHGEF2,
ARHGEF26, ARHGEF28, ARHGEF37, ARHGEF38, ARHGEF6, ARHGEF7, ARHGEF9, ARIH2, ARL8A, ARL8B, ARRB1, ARRB2, ATM, ATXN3, AURKA, AURKB, AXL, B4GALT7, BAD, BAG1, BAG2, BAG6, BAP1, BARD1, BCL2,
BCL2L1, BCL6, BCR, BIRC2, BIRC3, BIRC6, BIRC7, BLK, BLTP2, BMI1, BMPR1A, BMPR1B, BMPR2, BMX, BRAF, BRAP, BRCA1, BRCA2, BRD9, BRSK2, BTK, BUB1B, CAB39, CACYBP, CALU,
CAMK1, CAMK1D, CAMK2A, CAMK2D, CAMK2G, CAMKK1, CAMKK2, CAND1, CAPN1, CAPRIN1, CASK, CASP3, CASZ1, CBLB, CCNA2, CCNB1, CCND1, CCND2, CCND3, CCNE1, CCNE2, CCNF, CCNG1, CCNG2, CCNI,
CCNK, CCNL1, CCNL2, CCNT1, CCNY, CCNYL1, CCT3, CCT8, CD28, CDC25A, CDC25B, CDC37, CDC42, CDC42BPA, CDC42BPB, CDC42BPG, CDC7, CDH13, CDK1, CDK10, CDK11A, CDK11B, CDK12, CDK13, CDK16,
CDK17, CDK18, CDK19, CDK2, CDK20, CDK3, CDK4, CDK5, CDK5R1, CDK6, CDK7, CDK8, CDK9, CDKL1, CDKL2, CDKL3, CDKL5, CDKN1A, CDKN1B, CDKN2A, CDKN2B, CDKN2C, CDKN2D, CDKN3, CFL1,
CFLAR, CGRRF1, CHEK1, CHEK2, CHERP, CHP1, CHUK, CIAO2B, CILK1, CIT, CKS1B, CKS2, CLK1, CLK2, CLK3, CLK4, CNKSR1, CNKSR2, CNOT8, CNPPD1, COBL, COPB1, COPS3, COPS5, COPS7A,
COQ8A, CPS1, CRK, CRKL, CSK, CSNK1A1, CSNK1A1L, CSNK1D, CSNK1E, CSNK1G1, CSNK1G2, CSNK1G3, CSNK2A1, CSNK2A2, CSNK2A3, CSNK2B, CTCF, CTNNAL1, CTNNB1, CTR9, CUL1, CUL2, CUL3, CUL4A, CUL5,
CUTC, CYTH1, CYTH2, CYTH4, DAPK1, DAPK2, DAPK3, DBNL, DCAF8, DCLK1, DCLK2, DDR1, DDR2, DDX3X, DEDD, DENND1B, DGKZ, DIPK1A, DIPK2A, DLG3, DMPK, DNAJA1, DNAJA3, DNAJB2, DNAJC27,
DNMBP, DOCK1, DOK3, DSTYK, DYRK1A, DYRK2, ECT2, EEF1A1, EEF1E1, EFEMP1, EGFR, EIF2AK1, EIF2AK2, EIF2AK3, EIF2S1, EIF4A3, ELAVL1, EMD, EP300, EPHA10, EPHA2, EPHA3, EPHA4, EPHA5, EPHA6,
EPHA7, EPHA8, EPHB1, EPHB2, EPHB4, EPHB6, EPN3, EPS15, ERAS, ERBB2, ERBB3, ERBB4, ERBIN, ERN1, ERN2, EZR, FAF1, FAF2, FARP1, FARP2, FBXO7, FBXO8, FEM1B, FEM1C, FER,
FES, FGD2, FGD4, FGD5, FGD6, FGFR1, FGFR2, FGFR3, FGFR4, FGR, FKBP10, FKBP1A, FKBP4, FKBP5, FKBP9, FKBPL, FLT1, FN1, FNBP1, FRK, FUT8, FYCO1, FYN, FYRD1, G3BP1,
G3BP2, GAK, GAPVD1, GBF1, GEM, GIT2, GLI3, GNA12, GNA13, GNB1, GNB2, GNG4, GOLGA4, GPRASP2, GRAP, GRAP2, GRB10, GRB2, GRK1, GRK2, GRK3, GRK4, GRK5, GRK6, GSK3A,
GSK3B, GSPT1, GTF2B, GTPBP4, GUCY2D, GUCY2F, HACD3, HCK, HCLS1, HDAC1, HDAC2, HECTD1, HERC2, HERPUD1, HGS, HHEX, HIPK1, HIPK2, HIPK3, HIPK4, HNRNPA2B1, HNRNPDL, HNRNPK, HRAS, HSF1,
HSP90AA1, HSP90AB1, HSPA4, HSPA5, HSPA8, HSPD1, HUWE1, IBTK, ICMT, IFT27, IGF1R, IKBKB, IL2RB, ILK, ILRUN, ING5, INPP5D, INPPL1, INSR, INTS10, IQGAP1, IQSEC1, IRAK1, IRAK2, IRAK3,
IRAK4, IRS1, IRS2, IRS4, ITCH, ITK, ITPKB, ITSN1, ITSN2, JAK1, JAK2, JAK3, JOSD1, JUN, KALRN, KAT2B, KAT5, KCTD13, KDM6B, KIDINS220, KIT, KMT2A, KRAS, KRIT1, KRT18,
KRT19, KRT8, KSR1, KSR2, LATS1, LATS2, LCK, LIMK1, LIMK2, LMTK1, LMTK2, LOX, LRPAP1, LRRK1, LRRK2, LTK, LYN, LYPLA1, MAD2L1, MADD, MAK, MAP2K1, MAP2K2, MAP2K3, MAP2K4,
MAP2K5, MAP2K6, MAP2K7, MAP3K1, MAP3K10, MAP3K11, MAP3K12, MAP3K13, MAP3K14, MAP3K15, MAP3K2, MAP3K20, MAP3K3, MAP3K4, MAP3K5, MAP3K6, MAP3K7, MAP3K8, MAP3K9, MAP4K1, MAP4K2, MAP4K3, MAP4K4, MAP4K5, MAPK1,
MAPK11, MAPK12, MAPK13, MAPK14, MAPK3, MAPK4, MAPK6, MAPK7, MAPK8, MAPK8IP3, MAPK9, MAPKAPK2, MAPKAPK3, MAPKAPK5, MAPRE1, MARK1, MARK2, MARK3, MARK4, MAST1, MAST2, MAST3, MAST4, MASTL, MATK,
MCC, MCF2L, MDK, MDM2, MDM4, MED1, MELK, MEPCE, MERTK, MET, MFN2, MINK1, MKNK1, MKNK2, MLF1, MLKL, MLX, MMS19, MORC3, MOS, MOV10, MRAS, MRC2, MYBPC1, MYC,
MYLK3, MYLK4, MYO9B, NCK1, NCK2, NEDD4, NEDD4L, NEK1, NEK10, NEK11, NEK2, NEK3, NEK4, NEK5, NEK6, NEK7, NEK8, NEK9, NET1, NF1, NF2, NFATC3, NFKB1, NFKBIA, NIM1K,
NKIRAS1, NKIRAS2, NLK, NOTCH1, NOTCH2, NPLOC4, NPR1, NR2F2, NR3C1, NRAS, NRBP1, NRBP2, NSFL1C, NTRK1, NTRK2, NUAK1, NUAK2, NUB1, NUDCD2, NUDCD3, NUDT14, NUS1, NXF1, OIP5, OTULIN,
OXSR1, PACSIN3, PAK1, PAK2, PAK3, PAK4, PAK5, PAK6, PBK, PCDH7, PCNX1, PDCD10, PDGFRA, PDGFRB, PDIK1L, PDLIM2, PDPK1, PDPK2P, PDRG1, PDS5B, PDX1, PEBP1, PEBP4, PEX5L, PHACTR3,
PHB1, PHB2, PHKA2, PHKG1, PHKG2, PIK3CA, PIK3CB, PIK3R4, PIM1, PIM2, PIM3, PIN1, PKDCC, PKM, PKMYT1, PKN1, PKN2, PKN3, PLAA, PLD1, PLEKHG2, PLEKHG3, PLEKHG4B, PLK1, PLK2,
PLK3, PLK4, PLS3, PML, POLDIP3, POMK, PPARGC1A, PPP1CA, PPP1CC, PPP1R12A, PPP1R2, PPP2CA, PPP2CB, PPP2R1A, PPP2R2A, PPP2R2B, PPP2R5C, PPP4R1, PRKAA1, PRKAA2, PRKAB1, PRKACA, PRKACB, PRKACG, PRKAR1A,
PRKAR2A, PRKAR2B, PRKCA, PRKCB, PRKCD, PRKCE, PRKCH, PRKCI, PRKCQ, PRKCZ, PRKD1, PRKD2, PRKD3, PRKG1, PRKG2, PRKRA, PRKX, PRP4K, PRPF6, PSKH1, PSMD1, PSMD10, PSMD2, PSMD4, PTEN,
PTK2, PTK2B, PTK6, PTPN11, PTPRF, PURA, PXK, PYGO2, RAB10, RAB11A, RAB11B, RAB12, RAB13, RAB14, RAB18, RAB19, RAB1A, RAB1B, RAB1C, RAB20, RAB21, RAB22A, RAB23, RAB24, RAB26,
RAB27A, RAB29, RAB2A, RAB30, RAB31, RAB33B, RAB34, RAB35, RAB37, RAB3A, RAB3C, RAB40AL, RAB40C, RAB43, RAB44, RAB4A, RAB5A, RAB5B, RAB5C, RAB6A, RAB6B, RAB6C, RAB7A, RAB8A, RAB8B,
RAB9A, RAB9B, RABL2B, RABL3, RABL6, RAC1, RAC2, RAC3, RACGAP1, RAD23B, RAF1, RALA, RALB, RALGAPA1, RALGAPA2, RALGAPB, RALGDS, RANBP9, RAP1A, RAP1B, RAP2A, RAP2B, RAP2C, RAPGEF2, RAPGEF6,
RASA1, RASA2, RASD2, RASEF, RASL11A, RASL11B, RASL12, RASSF1, RB1, RBBP4, RBBP8, RBL2, RBM38, RBM39, RBM5, RBPJ, RCAN1, REM1, REM2, REPS1, RERG, RET, RFXANK, RGL2, RHEB,
RHEBL1, RHOA, RHOBTB1, RHOBTB2, RHOC, RHOG, RHOH, RHOQ, RHOT1, RHOT2, RHOU, RHOV, RIN2, RIOK2, RIOK3, RIPK1, RIPK2, RIT1, RIT2, RND3, RNF34, RNF4, ROCK1, ROCK2, ROR1,
ROR2, ROS1, RPL27A, RPS6KA1, RPS6KA2, RPS6KA3, RPS6KA4, RPS6KA5, RPS6KA6, RPS6KB1, RPS6KB2, RPS6KC1, RPS6KL1, RRAD, RRAGC, RRAGD, RRAS, RRAS2, RREB1, RSF1, RSU1, RTKN, RXRA, RYK, S100A11,
SCNN1B, SCYL1, SCYL2, SCYL3, SDCBP, SEPHS1, SFN, SGK1, SGK3, SH2B2, SH2D3A, SH2D3C, SH3KBP1, SHC1, SHC2, SHC3, SHH, SHOC2, SIK2, SIK3, SIN3A, SIPA1L1, SIPA1L2, SIRT1, SKAP2,
SLK, SMAD1, SMAD2, SMAD3, SMAD4, SMARCA2, SMG5, SMNDC1, SNRK, SNX17, SNX27, SOCS5, SORBS3, SOS1, SOS2, SPATA13, SPRY2, SPRY4, SQSTM1, SRC, SRMS, SRPK1, SRPK2, SS18L2, STAT1,
STAT3, STAT5B, STAT6, STIP1, STK11, STK16, STK17A, STK17B, STK24, STK25, STK26, STK3, STK31, STK32B, STK32C, STK33, STK35, STK36, STK38, STK38L, STK39, STK4, STK40, STMN3, STRADA,
STRADB, STRN, STUB1, STYK1, SUMO1, SUMO2, SUMO3, SUMO4, SUPT5H, SUPT6H, SUZ12, SYK, SYNPO, TAB2, TAF4, TAOK1, TAOK2, TAOK3, TAX1BP3, TBCK, TBK1, TBXA2R, TEC, TEK, TESK2,
TFG, TGFBR1, TGFBR2, THAP12, TIAM1, TIAM2, TIMM50, TLK1, TLK2, TMEM63B, TMEM70, TMUB2, TNFAIP1, TNIK, TNK2, TNKS, TNKS2, TOB1, TOMM20, TOR1AIP1, TP53, TP53BP2, TP53RK, TRAF6, TRIB1,
TRIB2, TRIB3, TRIM23, TRIM24, TRIM28, TRIO, TSC2, TSC22D3, TSG101, TTBK2, TTK, TXK, TYK2, UBAP1, UBE2A, UBE2B, UBE2D1, UBE2D2, UBE2D3, UBE2E1, UBE2G1, UBE2G2, UBE2I, UBE2K, UBE2R2,
UBE2V1, UBFD1, UBL3, UBL4A, UBQLN1, UBQLN2, UBR2, UBR5, UBTD1, UBTD2, UBXN2A, UHMK1, ULK1, ULK2, ULK3, ULK4, USP11, USP33, USP38, USP39, USP4, USP7, USP8, USP9X, VAV1,
VAV2, VAV3, VCP, VCPIP1, VDAC1, VDR, VHL, VRK3, VTI1A, WASF2, WDR83, WEE1, WEE2, WNK1, XIAP, XPO1, YES1, YWHAB, YWHAE, YWHAG, YWHAH, YWHAQ, YWHAZ, YY1, ZAP70,
ZEB2, ZFAND2B, ZMYND8
